larval segmental nerve branch SNc of A1-7
Drosophila melanogaster, FlyBase phenotype annotations (phenotypic class, or the anatomical structure affected)

Posteriorly directed ventral branch of segmental nerve of larval A1-7 that exits the ventral nerve cord through the segmental nerve root. It innervates the external ventral acute musculature muscles and carries axons of the ventral sensory cluster.

Identifier: FBbt:00007329
Synonyms: SNc
Parent terms: is a larval abdominal nerve; part of larval abdominal segmental nerve
Child terms with annotated genes: peripheral glial cell 4 of SNc (1)

Genes whose perturbation gives this phenotype (1):
- EndoGI (Endonuclease G inhibitor): EndoGI<cwk> PMID:21055464

Further genes annotated to more specific terms (1):
Gli
